iModulon: yqhI iModulon
Species: Escherichia coli K-12 MG1655
Database: iModulonDB, dataset precise1k
Function: Unknown
Category: Uncharacterized
Method: independent component analysis of an RNA expression compendium
Expression variance explained: 0.15%

Member genes:
- cspH (b0989): CspA family protein CspH [Transcription]
- yqhI (b4755): protein YqhI [Secondary metabolites biosynthesis, transport, and catabolism]
